Disease: Fine-Lubinsky syndrome
Species: Homo sapiens
Database: GenCC gene-disease validity submissions
Identifier: MONDO:0011049

Genes (1):
- MAF (MAF bZIP transcription factor): supportive (autosomal recessive, Orphanet) PMID:8834052 PMID:8867660
